Life stage: bean embryo Ce
Species: Caenorhabditis elegans
Database: WormBase development annotations
Description: 350-390min after first cleavage at 20 Centigrade.  Cell number remains at ~560 cells, with some new cells generated and some cells go through programmed cell death. Emrbyo elongation started but have not formed comma shape yet. The shape of embryo looks like a lima bean. A stage right before comma embryo. Also called lima embryo or lima bean stage.
Identifier: WBls:0000016
Parent terms: is a occurrent; is a C. elegans life stage occurring during bean embryo; part of elongating embryo Ce
Child terms with annotated genes: 351 min post first-cleavage Ce (57); 352 min post first-cleavage Ce (57); 353 min post first-cleavage Ce (57); 354 min post first-cleavage Ce (57); 355 min post first-cleavage Ce (57); 356 min post first-cleavage Ce (56); 357 min post first-cleavage Ce (56); 358 min post first-cleavage Ce (56); 359 min post first-cleavage Ce (56); 360 min post first-cleavage Ce (56); 361 min post first-cleavage Ce (56); 362 min post first-cleavage Ce (56); 363 min post first-cleavage Ce (56); 364 min post first-cleavage Ce (56); 365 min post first-cleavage Ce (56); 366 min post first-cleavage Ce (56); 367 min post first-cleavage Ce (56); 368 min post first-cleavage Ce (56); 369 min post first-cleavage Ce (56); 370 min post first-cleavage Ce (56); 371 min post first-cleavage Ce (56); 372 min post first-cleavage Ce (56); 373 min post first-cleavage Ce (56); 374 min post first-cleavage Ce (56); 375 min post first-cleavage Ce (56); 376 min post first-cleavage Ce (56); 377 min post first-cleavage Ce (56); 378 min post first-cleavage Ce (56); 379 min post first-cleavage Ce (56); 380 min post first-cleavage Ce (56); 381 min post first-cleavage Ce (56); 382 min post first-cleavage Ce (56); 383 min post first-cleavage Ce (56); 384 min post first-cleavage Ce (56); 385 min post first-cleavage Ce (56); 386 min post first-cleavage Ce (56); 387 min post first-cleavage Ce (56); 388 min post first-cleavage Ce (56); 389 min post first-cleavage Ce (56); 390 min post first-cleavage Ce (56)

Genes expressed at this stage (50):
- daf-16 (Forkhead box protein O): WBPaper00064632
- fkh-7 (Fork-head domain-containing protein): WBPaper00042262
- nid-1 (Nidogen): WBPaper00004414
- odd-1 (Protein odd-skipped-related 1)
- unc-130 (Forkhead box protein unc-130): WBPaper00049848
- ifb-2 (Intermediate filament protein ifb-2): WBPaper00024590
- nop-1 (Pseudocleavage protein nop-1): WBPaper00005281
- hlh-4 (Helix-loop-helix protein 4): WBPaper00054218
- ceh-51 (Homeobox protein ceh-51): WBPaper00029055
- eff-1 (Protein kinase domain-containing protein): WBPaper00049194
- rnt-1 (Runt-related transcription factor rnt-1): WBPaper00005040; WBPaper00026860
- dpy-18 (Prolyl 4-hydroxylase subunit alpha-1): WBPaper00046085
- hrg-3 (Heme Responsive Gene): WBPaper00038456
- top-3A (DNA topoisomerase 3): WBPaper00004118
- elt-3 (Transcription factor elt-3): WBPaper00003515
- dsh-2 (DiSHevelled related): WBPaper00026633
- mls-2 (Homeobox protein mls-2): WBPaper00062471
- hch-1 (Zinc metalloproteinase nas-34): WBPaper00002539
- lsy-6 (ncRNA): WBPaper00041778
- pak-1 (Serine/threonine-protein kinase pak-1): WBPaper00044122
- rcq-5 (ATP-dependent DNA helicase): WBPaper00006268
- let-526 (ARID domain-containing protein): WBPaper00040473
- exc-7 (RRM domain-containing protein): WBPaper00058767
- plx-1 (Sema domain-containing protein): WBPaper00005257
- ham-1 (Stork-head box protein ham-1): WBPaper00002607
- his-60 (Histone H4): WBPaper00005281
- ife-1 (Eukaryotic translation initiation factor 4E-1;eIF-4F 25 kDa subunit): WBPaper00004940
- zen-4 (Kinesin-like protein): WBPaper00031507
- ceh-22 (Homeobox domain-containing protein;Homeobox protein ceh-22): WBPaper00005167
- vab-3 (Paired box protein 6 homolog): WBPaper00042262
- xol-1 (XO lethal protein 1): WBPaper00002107
- ddr-1 (Discoidin domain-containing receptor A): WBPaper00041722
- ins-2 (putative insulin-like peptide beta-type 2): WBPaper00004623
- die-1 (C2H2-type domain-containing protein): WBPaper00041778
- pbrm-1 (Bromo domain-containing protein;HMG box domain-containing protein): WBPaper00040473
- mir-79 (ncRNA): WBPaper00044200
- ifc-1 (Intermediate filament protein ifc-1): WBPaper00024590
- ifd-2 (Intermediate filament protein ifd-2): WBPaper00024590
- lev-11 (Levamisole resistant protein 11;Tropomyosin;Tropomyosin isoforms a/b/d/f;Tropomyosin isoforms c/e): WBPaper00004944
- ndx-1 (Putative nudix hydrolase 1): WBPaper00038444
- let-502 (Rho-associated protein kinase let-502): WBPaper00002726
- sepa-1 (Protein sepa-1): WBPaper00032509
- hlh-1 (Myoblast determination protein 1 homolog): WBPaper00001358; WBPaper00002044
- dna-2 (DNA replication ATP-dependent helicase/nuclease DNA2): WBPaper00005745
- mif-3 (MIF-like protein mif-3): WBPaper00005003
- ajm-1 (Apical junction molecule;Apical junction molecule ajm-1): WBPaper00045462
- smoc-1 (Thyroglobulin type-1 domain-containing protein): WBPaper00055882
- ulp-2 (Ubiquitin-like protease 2;Ubiquitin-like protease family profile domain-containing protein): WBPaper00048594
- dlg-1 (Disks large homolog 1): WBPaper00051293
- nlp-11 (Neuropeptide-like peptide 11): WBPaper00004975

Further genes annotated to more specific terms (55):
- nhr-68 (NR LBD domain-containing protein;Nuclear hormone receptor family member nhr-68)
- ceh-16 (Homeobox protein engrailed-like ceh-16)
- egl-27 (Egg-laying defective protein 27;GATA-type domain-containing protein)
- mnm-2 (Zinc finger protein mnm-2)
- nfyb-1 (Nuclear transcription factor Y subunit nfyb-1)
- egl-5 (Homeobox protein egl-5)
- attf-4 (AT hook-containing protein attf-4)
- rbm-26 (C3H1-type domain-containing protein;RRM domain-containing protein)
- lin-32 (Protein lin-32)
- nhr-49 (NR LBD domain-containing protein;Nuclear hormone receptor family member nhr-49)
- eor-1 (C2H2-type domain-containing protein;Zinc finger protein)
- zip-8 (bZIP transcription factor 8)
- tps-2 (Alpha,alpha-trehalose-phosphate synthase;Trehalose-6-phosphate phosphatase C-terminal domain-containing protein)
- nhr-69 (Nuclear hormone receptor family member nhr-69)
- elt-1 (GATA-type domain-containing protein;Transcription factor elt-1)
- mab-5 (Homeobox protein mab-5)
- ttx-3 (LIM/homeobox protein ttx-3)
- rad-54.L2 (Helicase ARIP4;Helicase ATP-binding domain-containing protein)
- fkh-4 (Forkhead box protein fkh-4)
- elt-6 (Transcription factor elt-6)
- nhr-23 (Nuclear hormone receptor family member nhr-23)
- moe-3 (CCCH-type zinc finger protein moe-3)
- lin-26 (Transcription factor lin-26)
- dhhc-10 (Palmitoyltransferase)
- cep-1 (Transcription factor cep-1)
- alr-1 (Homeobox ARX homolog alr-1)
- C25D7.10 (TPT domain-containing protein)
- pha-4 (Defective pharyngeal development protein 4)
- lsy-27 (Zinc finger protein lsy-27)
- sup-37 (C2H2-type domain-containing protein)
- F21D5.9 (C2H2-type domain-containing protein)
- nhr-171 (Nuclear receptor domain-containing protein)
- saeg-2 (Suppressor of activated egl-4 protein 2)
- cdc-5L (Cell division cycle 5-like protein)
- gadr-1 (pseudo)
- ceh-41 (Homeobox domain-containing protein)
- myrf-2 (Myelin regulatory factor homolog 2, N-terminal)
- dsl-1 (Delta-like protein dsl-1)
- glp-1 (glp-1/Notch intracellular domain)
- madf-10 (MADF domain-containing protein)
- R144.3 (C2H2-type domain-containing protein)
- swsn-7 (ARID domain-containing protein;SWI/SNF chromatin remodeling complex subunit swsn-7)
- sdz-28 (BTB domain-containing protein)
- ceh-43 (Homeobox domain-containing protein;Homeobox protein ceh-43)
- C50F7.5 (Basic proline-rich protein)
- cnd-1 (Neurogenic differentiation factor 1)
- tbx-8 (T-box transcription factor tbx-8)
- lin-39 (Homeobox protein lin-39)
- pgp-3 (Multidrug resistance protein pgp-3)
- ceh-21 (Homeobox protein ceh-21)
- ceh-6 (Homeobox protein ceh-6)
- pal-1 (Homeobox protein pal-1)
- ama-1 (DNA-directed RNA polymerase II subunit RPB1)
- ges-1 (Gut esterase 1)
- nhr-25 (Nuclear hormone receptor family member nhr-25)
